Nontoxic uninodular goiter
Homo sapiens, Enrichr library PheWeb 2019

Set type: genes mapped to variants associated with a trait
Resource: http://pheweb.sph.umich.edu/

Genes (19):
CDH5 CEP131 DIRC1 EYA4 GULP1 ICE1 ICOSLG LARGE1 LITAF LRFN2 PCDH15 PRKCA SH3BP4 SLC4A3 SMAD7 TBC1D21 TBC1D4 UBXN2B XYLT1
